Gene list: heme binding (GO:0020037)
Species: Caenorhabditis elegans
Database: WormEnrichr library GO Molecular Function AutoRIF
Set type: genes linked to the term through PubMed papers that mention both

Genes (19):
cyc-1, cyc-2.1, cyc-2.2, duox-2, gcy-33, gcy-35, gcy-36, glb-1, glb-13, glb-26, glb-33, glb-5, glb-6, gst-19, gst-7, oxi-1, skn-1, tax-2, tax-4
